gga-miR-1728-3p
Gallus gallus, miRDB v6.0

Method: targets predicted by MirTarget, scored from 50 to 100; a score above 80 is most likely real

Predicted targets, score 80 to 90 (37):
- CLCC1 (chloride channel CLIC like 1)
- CAMK1D (calcium/calmodulin dependent protein kinase ID)
- PRKD3 (protein kinase D3)
- MTMR2 (myotubularin related protein 2)
- SNX16 (sorting nexin 16)
- SMARCA2 (SWI/SNF related, matrix associated, actin dependent regulator of chromatin, subfamily a, member 2)
- SLC31A1 (solute carrier family 31 member 1)
- BPTF (bromodomain PHD finger transcription factor)
- PABPC4 (poly(A) binding protein cytoplasmic 4)
- ELOVL6 (ELOVL fatty acid elongase 6)
- USP45 (ubiquitin specific peptidase 45)
- UBA3 (ubiquitin like modifier activating enzyme 3)
- CACNA1D (calcium voltage-gated channel subunit alpha1 D)
- C16orf52 (C16orf52 homolog)
- MAPK12 (mitogen-activated protein kinase 12)
- DUSP27 (dual specificity phosphatase 27 (putative))
- PRPSAP2 (phosphoribosyl pyrophosphate synthetase associated protein 2)
- FAM162B (family with sequence similarity 162 member B)
- PCDH10 (protocadherin 10)
- TBL1XR1 (transducin beta like 1X receptor 1)
- PEDS1 (plasmanylethanolamine desaturase 1)
- PREPL (prolyl endopeptidase-like)
- ITPRIP (inositol 1,4,5-trisphosphate receptor interacting protein)
- EPHX1L (epoxide hydrolase 1 like)
- ABRAXAS2 (abraxas 2, BRISC complex subunit)
- SYNE3 (spectrin repeat containing nuclear envelope family member)
- TNPO1 (transportin 1)
- UBFD1 (ubiquitin family domain containing 1)
- CGNL1 (cingulin like 1)
- DZIP1 (DAZ interacting zinc finger protein 1)
- RREB1 (ras responsive element binding protein 1)
- PROX1 (prospero homeobox 1)
- PTPRE (protein tyrosine phosphatase, receptor type E)
- LOC419171 (family with sequence similarity 83, member D)
- USP15 (ubiquitin specific peptidase 15)
- CNTN2 (contactin 2)
- LRRN1 (leucine rich repeat neuronal 1)

Predicted targets, score 90 to 100 (24):
STMN4, SIM2, PITPNM2, CEP85, EVA1A, SCN8A, EIF3A, FBN1, BEND4, CALR3, HIPK3, MPP1, SYT2, RHOA, ZDHHC6, ST8SIA5, MYD88, HMG20A, HCN2, HIF1A, RBPJ, RECQL5, RIMS2, CRISPLD1

Transcript models since retired from RefSeq, score 80 or more (32):
XM_413790, XM_015282378, XM_015300259, XM_015278008, XM_015283147, XM_015274758, XM_015293232, XM_015293641, XM_015296771, XM_015275840, XM_015288734, XM_015287266, XM_004936967, XM_004949031, XM_015289042, XM_015285709, XM_015274753, XM_015277834, XM_015288711, XM_015278902, XM_015288712, XM_015300258, XM_015278901, XM_015300025, XM_004941933,
XM_015289044, XM_429808, XM_015287262, XM_015289041, XM_015283621, XM_015283174, XM_015275602
